# blood vessel endothelial cell proliferation involved in sprouting angiogenesis

Organism: Homo sapiens
Source: miEAA, miRPathDB GO Biological process mature

microRNAs (6):
- hsa-miR-128-1-5p
- hsa-miR-128-2-5p
- hsa-miR-200c-3p
- hsa-miR-296-5p
- hsa-miR-410-3p
- hsa-miR-4441
